ikappab kinase complex
Homo sapiens, Harmonizome dataset GO Cellular Component Annotations 2015

A trimeric protein complex that phosphorylates inhibitory-kappaB (I-kappaB) proteins. The complex is composed of two kinase subunits (alpha and beta) and a regulatory gamma subunit (also called NEMO). In a resting state, NF-kappaB dimers are bound to inhibitory IKB proteins, sequestering NF-kappaB in the cytoplasm. Phosphorylation of I-kappaB targets I-kappaB for ubiquitination and proteasomal degradation, thus releasing the NF-kappaB dimers, which can translocate to the nucleus to bind DNA and regulate transcription. (Gene Ontology, GO_0008385)

Link: http://amigo.geneontology.org/amigo/term/GO:0008385
Set type: cellular component

Genes (10):
CHUK ERC1 IKBKB IKBKG MAP3K13 MAP3K7 PRDX3 PYCARD PYDC1 TRIM40
